# SMAD protein signal transduction (GO:0060395)

Organism: Drosophila melanogaster
Source: FlyEnrichr library GO Biological Process GeneRIF
Set type: genes linked to the term through PubMed papers that mention both

Genes (18):
TER94, hpo, daw, slmb, vito, Smurf, GluRIIB, Dd, foxo, put, dpp, Mad, Actbeta, Gli, ci, GluRIIA, exp, CTCF
